Organism: Caenorhabditis elegans
Source: Gene Ontology annotations
Aspect: biological process
Evidence codes: IGI genetic interaction; IMP mutant phenotype

Genes annotated directly (3):
- oma-1 (CCCH-type zinc finger protein oma-1): involved in, IGI with wee-1.3, oma-2 PMID:11702779
- oma-2 (CCCH-type zinc finger protein oma-2): involved in, IGI with oma-1, wee-1.3 PMID:11702779
- wee-1.3 (Membrane-associated tyrosine- and threonine-specific cdc2-inhibitory kinase wee-1.3): involved in, IGI with oma-1, oma-2 PMID:11702779; IMP PMID:11702779; IMP PMID:25298536

GO term: negative regulation of meiotic cell cycle process involved in oocyte maturation
Any process that stops, prevents or reduces the frequency, rate or extent of meiotic cell cycle process involved in oocyte maturation.
Identifier: GO:1904145
Synonyms: down regulation of meiotic cell cycle process involved in oocyte maturation; down-regulation of meiotic cell cycle process involved in oocyte maturation; downregulation of meiotic cell cycle process involved in oocyte maturation
Parent terms: is a negative regulation of cell cycle process; is a negative regulation of meiotic cell cycle; is a negative regulation of oocyte maturation; is a regulation of meiotic cell cycle process involved in oocyte maturation
Regulates: negatively regulates meiotic cell cycle process involved in oocyte maturation
